Set: PMC6547541-13059 2019 1713 MOESM2 ESM.xlsx-Eig DN-Unnamed 39
Species: Homo sapiens
Database: Enrichr library Rummagene signatures
Study: PMC6547541
Set type: gene sets mined from supplementary tables of open-access papers
Resource: https://rummagene.com/

Labelled down (120):
SPTBN5 POLE4 SMAGP LAMP3 RHOD RIMS3 PLA2G10 SMO LRRN1 SMAD1 PLEKHN1 SP110 RTN4R SULT1A4 TCIRG1 SAMHD1 SGSH ZBTB7B ZNF704 SMAD6 MPV17L PDP1 MET WWC1 NR5A2
KCNQ1 TPBG GDF15 TMEM102 ZYX MSRA VWA2 ZNF710 SLC19A1 NET1 PAQR7 KLF4 RBPMS2 SNX33 RBPJ RASEF ONECUT1 TNFRSF10B RPS6KB2 GSTA3 PLA2G1B RHOU PLEK2 RIPK3 TNFRSF10C
TC2N PACS1 TLR3 SGK1 TK1 VTN SH2D4A PIEZO1 TGIF2 UGT1A6 LYN SP100 YAP1 MPST TNFRSF10D OSMR MUC1 KANK2 IDE LGR4 SLC25A15 POLR2H HMGA1 SLC22A10 KLF6
NFE2L3 SPRY1 NME2 OTC MMP14 NME1-NME2 SULT1A3 PPARD GSTA2 ZBTB16 LTF RNF144B ZMIZ2 YDJC POLD4 TRPM4 SULT1A1 PMEL UBD PTPN14 JUN MICB USP54 MICA TNFRSF10A
MCCC1 NFKB2 SEMA4G MOCOS RELB SLC22A9 SULT1A2 GPT GSTA1 POU2AF1 NME2P1 LMO4 OCLN SERPINA3 GSTA5 ERBB3 RAB11FIP4 SLC22A25 SEL1L3 SLC9A1
